Relations of Homo sapiens CD72 in MSigDB transcription factor motif sets, through Pathway Commons

CD72 has its expression controlled by EBF2; MAZ; MYOD1; REPIN1; TFAP4; ZEB1.